# Gordon syndrome

Organism: Homo sapiens
Source: GenCC gene-disease validity submissions

Genes (1):
- PIEZO2 (piezo type mechanosensitive ion channel component 2): moderate (autosomal dominant, Ambry Genetics); strong (autosomal dominant, Labcorp Genetics (formerly Invitae)) PMID:23487782 PMID:24726473; supportive (autosomal dominant, Orphanet) PMID:24726473; definitive (autosomal dominant, G2P) PMID:23487782 PMID:24726473; 1 more

Identifier: MONDO:0007252
